Compounds and their targets, Probes & Drugs
Organism: Homo sapiens
Each line gives the genes, then the name.

SLC6A4 (biochemical pActivity 8.85); HRH3 (biochemical pActivity 8.28) -> PD093320
SLC6A4 (biochemical pActivity 8.89); HRH3 (biochemical pActivity 6.06) -> PD093334
SLC6A4 (biochemical pActivity 8.92); HRH3 (biochemical pActivity 5.73) -> PD093336
SLC6A4 (biochemical pActivity 9.04) -> PD182856
SLC6A4 (biochemical pActivity 9.15); HRH3 (biochemical pActivity 8.69) -> PD093370
SLC6A4 (biochemical pActivity 9.17) -> PD092955
SLC6A4 (biochemical pActivity 9.37) -> PD092957
SLC6A4 (biochemical pActivity 9.37) -> PD092964
SLC6A4 (biochemical pActivity 9.43) -> PD182100
SLC6A4 (biochemical pActivity 9.94) -> MDAI (hydrochloride)
SLC6A4 (cellular pActivity 4.21) -> PD180625
SLC6A4 (cellular pActivity 4.3) -> PD180637
SLC6A4 (cellular pActivity 4.4) -> PD180631
SLC6A4 (cellular pActivity 4.45) -> PD180624
SLC6A4 (cellular pActivity 4.46) -> PD180628
SLC6A4 (cellular pActivity 4.52) -> PD180641
SLC6A4 (cellular pActivity 4.54) -> PD180613
SLC6A4 (cellular pActivity 4.54) -> PD180630
SLC6A4 (cellular pActivity 4.55) -> PD180635
SLC6A4 (cellular pActivity 4.59) -> PD180629
SLC6A4 (cellular pActivity 4.67) -> PD180611
SLC6A4 (cellular pActivity 4.68) -> PD180615
SLC6A4 (cellular pActivity 4.7) -> PD179766
SLC6A4 (cellular pActivity 4.71) -> PD180636
SLC6A4 (cellular pActivity 4.72) -> PD180640
SLC6A4 (cellular pActivity 4.73); SLC6A3 (cellular pActivity 6.94); SLC6A2 (cellular pActivity 7.25) -> PD091816
SLC6A4 (cellular pActivity 4.75) -> PD180280
SLC6A4 (cellular pActivity 4.76) -> PD180614
SLC6A4 (cellular pActivity 4.77) -> PD178920
SLC6A4 (cellular pActivity 4.78) -> PD180626
SLC6A4 (cellular pActivity 4.9) -> PD180627
SLC6A4 (cellular pActivity 5.22) -> PD094267
SLC6A4 (cellular pActivity 5.25) -> PD121021
SLC6A4 (cellular pActivity 5.3); SLC6A3 (cellular pActivity 7.24); SLC6A2 (cellular pActivity 7.35) -> PD178919
SLC6A4 (cellular pActivity 5.3); SLC6A3 (cellular pActivity 7.35); SLC6A2 (cellular pActivity 7.58) -> PD091818
SLC6A4 (cellular pActivity 5.37) -> PD178947
SLC6A4 (cellular pActivity 5.37); SLC6A2 (cellular pActivity 5.47); SLC6A3 (cellular pActivity 6.38) -> PD093231
SLC6A4 (cellular pActivity 5.38); SLC6A2 (cellular pActivity 6.44); SLC6A3 (cellular pActivity 6.59) -> PD093249
SLC6A4 (cellular pActivity 5.38); SLC6A2 (cellular pActivity 6.69); SLC6A3 (cellular pActivity 6.7) -> PD093253
SLC6A4 (cellular pActivity 5.47) -> PD048304
